Organism: Homo sapiens
Source: Harmonizome dataset Rummagene Transcription Factor Associations 2026
Set type: transcription factor
Association: gene-transcription factor associations from automated text-mining of biomedical literature
Measurement: association by text-mining

Genes (24):
SBSN, SCAMP3, SCARA5, SCARB1, SCARB2, SCARF1, SCARF2, SCG2, SCG3, SCGB1A1, SCGB2A2, SCGB3A1, SCGB3A2, SCGN, SCIN, SCLY, SCN2A, SCN2B, SCN3A, SCN3B, SCN4B, SCP2, SCPEP1, SCRG1

Gene list: PMC12615346-mmc1.pdf-116-SATB1_SATB1
Study: PMC12615346
